Compound: PD229570
Species: Homo sapiens
Database: Probes & Drugs

Targets (5):
- CTDSP1 (CTD small phosphatase 1): biochemical pActivity 5.41
- DUSP3 (dual specificity phosphatase 3): biochemical pActivity 5.18
- PTPN11 (protein tyrosine phosphatase non-receptor type 11): biochemical pActivity 5.13
- PTPN5 (protein tyrosine phosphatase non-receptor type 5): biochemical pActivity 4.87
- SLC26A3 (solute carrier family 26 member 3): cellular pActivity 5.0
